Curated Gene Ontology annotations of one organism
Evidence codes: ISS sequence or structural similarity

plastid (cellular component, GO:0009536)
- matK (Maturase): located in, ISS PMID:10588717

Organism: Oryza minuta
